quinolinate biosynthetic process
Gallus gallus, Gene Ontology annotations

The chemical reactions and pathways resulting in the formation of quinolinate, the anion of quinolinic acid, also known as 2,3-pyridinedicarboxylic acid.

Identifier: GO:0019805
Synonyms: quinolinate anabolism; quinolinate biosynthesis; quinolinate formation; quinolinate synthesis
Parent terms: is a dicarboxylic acid biosynthetic process; is a quinolinate metabolic process; is a pyridine-containing compound biosynthetic process
Aspect: biological process
Evidence codes: IBA biological aspect of ancestor; IEA electronic annotation

Genes annotated directly (3):
- HAAO (3-hydroxyanthranilate 3,4-dioxygenase): involved in, IBA; IEA
- KMO (kynurenine 3-monooxygenase): involved in, IEA
- KYNU (kynureninase): involved in, IEA
